Organism: Drosophila melanogaster
Source: Gene Ontology annotations
Aspect: molecular function
Evidence codes: IBA biological aspect of ancestor; IDA direct assay

Genes annotated directly (9):
- Arglu1 (Arginine and glutamate rich 1): enables, IDA (part of regulation of alternative mRNA splicing, via spliceosome) PMID:36533631
- CG10948 (uncharacterized protein): enables, IDA PMID:41002027
- CG14641 (uncharacterized protein): enables, IBA
- stx (stuxnet): enables, IDA (has input Uhg5) PMID:41548216
- Sxl (Sex lethal): enables, IDA PMID:28675155
- tra (transformer): enables, IDA PMID:1518835
- tra2 (transformer 2): enables, IDA PMID:1518835; IDA PMID:8124712
- Ythdc1 (YTH domain containing 1): enables, IDA PMID:28675155
- Ythdf (YTH N6-methyladenosine RNA binding protein): enables, IDA PMID:28675155

Further genes annotated to more specific terms (28):
CG3294, CG44249, DIP1, LS2, Prp39, ps, SF1, Slbp, Slu7, snf, snRNA:U11, snRNA:U12, snRNA:U1:21D, snRNA:U1:82Eb, snRNA:U1:95Ca, snRNA:U1:95Cb, snRNA:U1:95Cc, snRNA:U2:14B, snRNA:U2:34ABa, snRNA:U2:34ABb, snRNA:U2:34ABc, snRNA:U2:38ABa, snRNA:U2:38ABb, snRNA:U4atac, snRNA:U6atac,
snRNP-U1-C, U2af38, U2af50

GO term: pre-mRNA binding
Binding to a pre-messenger RNA (pre-mRNA), an intermediate molecule between DNA and protein that may contain introns and, at least in part, encodes one or more proteins. Introns are removed from pre-mRNA to form a mRNA molecule.
Identifier: GO:0036002
Parent terms: is a RNA binding
Child terms with annotated genes: pre-mRNA 5'-splice site binding (10); pre-mRNA 3'-splice site binding (5); pre-mRNA branch point binding (8); histone pre-mRNA stem-loop binding (1); pre-mRNA intronic binding (4)
